# Brain Stem Neoplasms

Organism: Homo sapiens
Source: Harmonizome dataset HuGE Navigator Gene-Phenotype Associations
Set type: phenotype
Association: gene-phenotype associations by automated GWAS curation
Measurement: genetic association by text-mining

Genes (8):
- PPM1D (protein phosphatase, Mg2+/Mn2+ dependent 1D)
- GSTT1 (glutathione S-transferase theta 1)
- ERCC2 (ERCC excision repair 2, TFIIH core complex helicase subunit)
- CYP1A1 (cytochrome P450 family 1 subfamily A member 1)
- H3-3A (H3.3 histone A)
- TP53 (tumor protein p53)
- MTHFR (methylenetetrahydrofolate reductase)
- GSTM1 (glutathione S-transferase mu 1)
